Organism: Mus musculus
Source: CellMarker 2.0
Tissue: Hypothalamus
Condition: normal

Marker genes (8):
- P2ry12 (purinergic receptor P2Y, G-protein coupled 12): experiment (PMID 35387656)
- Sall3 (spalt like transcription factor 3): experiment (PMID 35387656)
- Slc2a5 (solute carrier family 2 (facilitated glucose transporter), member 5): experiment (PMID 35387656)
- Tmem119 (transmembrane protein 119): experiment (PMID 35387656)
- Csf1r (colony stimulating factor 1 receptor): experiment (PMID 35387656)
- Cx3cr1 (C-X3-C motif chemokine receptor 1): experiment (PMID 31535083)
- Fcrl2 (Fc receptor like 2): experiment (PMID 35387656)
- Selplg (selectin, platelet (p-selectin) ligand): experiment (PMID 33685491)

Cell type: Microglial cell, Hypothalamus
Cell Ontology: CL:0000129
Papers: Genomic and epigenomic mapping of leptin-responsive neuronal populations involved in body weight regulation. Nature metabolism 2019 (PMID 31535083) | Giotto: a toolbox for integrative analysis and visualization of spatial expression data. Genome biology 2021 (PMID 33685491) | Single-cell transcriptomics of the ventral posterolateral nucleus-enriched thalamic regions from HSV-9-infected mice reveal a novel microglia/microglia-like transcriptional response. Journal of neuroinflammation 2022 (PMID 35387656)
